# CMTM4

Organism: Homo sapiens
Source: miEAA, NPInter precursor

microRNAs (3):
- hsa-mir-107
- hsa-mir-451a
- hsa-mir-6807
